Organism: Homo sapiens
Source: Enrichr library Rare Diseases AutoRIF ARCHS4 Predictions
Set type: genes associated with a disease
Resource: https://amp.pharm.mssm.edu/geneshot/

Genes (200):
UPF1, ARF3, SEC61A1, AKT1S1, DHX37, SDF4, SMG5, PLXNB2, SRRM2, AGRN, FBRS, MAFK, PLXNA1, OGFR, PIEZO1, PKN1, CHPF2, TRAF7, MYO1C, IRAK1, NDST1, DNAJC5, ZMIZ2, ANAPC2, BTBD2,
EIF3B, HCFC1, ARFGAP1, RAVER1, PNPLA6, INPPL1, AP3D1, CSNK1G2, SYMPK, ANKRD52, KLC2, MLLT1, TBC1D9B, MTCL2, ATN1, NUMA1, CEP170B, SREBF2, POLR2A, PXN, BCAR1, FBXL19, MPRIP, EEF2, SIN3B,
STRN4, SLC4A2, SNRNP70, RAB35, CIZ1, TAOK2, NACC1, PTPA, FAM168B, ACTN1, DAPK3, SEC16A, CNOT12, SPTAN1, CHD3, ATXN2L, TKT, DCAF15, BSG, TNPO2, GANAB, CLPTM1, GNB1, PPP6R1, PRRC2B,
DVL3, VARS1, MYO9B, CARM1, ATXN7L3, ACAP3, PCNX3, SBF1, CENPB, TRIM28, PPP1R9B, SKI, GCN1, CIC, CDK16, GRINA, LASP1, BAG6, SH3BP5L, TFE3, PRR12, DYNC1H1, INF2, WIZ, PACS1,
LONP1, ZC3H7B, ZDHHC5, ULK1, HUWE1, DVL1, ABL1, PRPF8, MOGS, YKT6, AKT1, USP5, ERF, EIF4G1, SF3A2, PKD1P1, PRPF19, MAPK8IP3, KMT2B, ILF3, CHERP, CAPN15, PLCG1, PPP1R12C, LMNA,
BLTP2, NDOR1, SBNO2, CLCN7, DNM2, PTPN23, PKD1, RPS6KA4, ZDHHC8, LENG8, SCRIB, CCAR2, KDM5C, GTF3C1, INCENP, PRKCSH, CAPN1, PKM, NCOR2, SF1, SEPTIN9, REXO1, RANGAP1, PTBP1, RP11-958N24.1,
GNB2, ZNF865, KLF16, TRIO, SMPD4, XAB2, HDGF, PIP5K1C, FLII, MINK1, TTYH3, TMEM259, UBA1, BCL9L, NELFB, MYH9, POM121, TNRC18, SUPT5H, NEURL4, U2AF2, SCAF1, NIBAN2, AP2M1, WDR1,
TMEM184B, MAP7D1, SUPT6H, LRRC59, INTS1, PLEKHM2, CNOT3, PHRF1, ACTN4, MGAT4B, CLUH, PRRC2A, SZRD1, NOP9, MYBBP1A, SART1, CAPNS1, GATAD2A, HNRNPUL1, TLN1, LMNB2, HNRNPL, KHSRP, SRCAP, CDC42BPB

Gene set: Subependymal nodular heterotopia
